GO term: coronary vasculature development
Species: Bos taurus
Database: Gene Ontology annotations
Description: The process whose specific outcome is the progression of the blood vessels of the heart over time, from its formation to the mature structure.
Identifier: GO:0060976
Synonyms: cardiac blood vessel development; cardiac vasculature development; coronary blood vessel development; heart blood vessel development; heart vasculature development
Parent terms: is a blood vessel development; part of heart development
Child terms with annotated genes: cardiac vascular smooth muscle cell differentiation (3); coronary vasculature morphogenesis (4)
Aspect: biological process
Evidence codes: IBA biological aspect of ancestor; IEA electronic annotation; ISS sequence or structural similarity

Genes annotated directly (3):
- A0A3Q1ME67: involved in, IBA
- BMP4 (bone morphogenetic protein 4): involved in, IEA
- APLN (apelin): involved in, ISS; IEA

Further genes annotated to more specific terms (6):
- GATA6 (GATA binding protein 6)
- LRP2 (LDL receptor related protein 2)
- MESP1 (mesoderm posterior bHLH transcription factor 1)
- NOTCH1 (notch receptor 1)
- PDGFRB (platelet derived growth factor receptor beta)
- SPRED1 (sprouty related EVH1 domain containing 1)
